TPBGL (Homo sapiens): relations recorded in curated interaction databases

TPBGL interacts with DLG1 (IntAct) [PMID 29144123, 30126976].